microRNA set: RP4-781K5.2
Species: Homo sapiens
Database: miEAA, NPInter precursor

microRNAs (3):
hsa-mir-148a hsa-mir-148b hsa-mir-181d
